Organism: Homo sapiens
Source: Enrichr library GTEx Aging Signatures 2021
Set type: genes differentially expressed between older and younger samples
Resource: https://gtexportal.org/

Up-regulated or higher (250):
GBA3, CDH17, SIGLEC17P, ZNF683, CSMD1, RDM1P5, LOC389602, LOC100288570, LOC100192426, BTNL3, NLGN4Y, LINC01291, LINC01563, GDPD4, CTSG, MYO1A, MZB1, COL14A1, TTTY14, VSIG1, COL24A1, KLHL6, ARHGEF35, FAM180A, APCS,
CCL4L2, RPS15AP35, LEFTY1, CPA6, AACSP1, ST6GALNAC1, EPS8L3, MKRN3, EMILIN3, ASPN, ACTG1P25, SEMA3E, F5, HLA-DQA1, COL8A1, RFLNA, FRZB, UBTFL6, TMC5, CD3D, HHIP, SIGLEC10, SHH, KLF1, SLAMF7,
CAPN8, CALHM3, MUC17, SHC3, ANXA13, OR3A2, GALNT5, CABCOCO1, LINC01762, ONECUT2, CRAT37, KIF26B-AS1, OR7D2, GPR171, INHBA, COL11A1, PPEF1, LAMP5, RPL23AP81, CYP4F60P, LRRC15, UBE2U, JCHAIN, KLRC1, PRKY,
GOLGA7B-DT, RPL17P15, HLA-DQB1, SIT1, TPX2, ABCB1, CD300LB, CSMD2, LOC101928304, DDX3Y, RIPPLY3, WNT7A, SOX30, BCO1, RPS3P5, KLRK1, CLPSL1, COL23A1, CCL15, TRPC2, MUC3A, RN7SL346P, GLDN, FRMPD2, BMS1P7,
USP9Y, UNC5B-AS1, APOBEC3H, RBFOX1, SYNDIG1, CDH12, WTAPP1, KDM5D, TBL1Y, CLNK, CD96, CRISP2, MSLN, PODNL1, TMSB4Y, C1orf94, ZFY, MUC5B, ACTA2-AS1, ADTRP, TBX21, CD207, RCVRN, DLGAP5, BCL11B,
H3C10, WFDC21P, SPRY4-AS1, SYCE1, LRRC77P, CCL4, MIR1-1HG, SULT1C5P, LINC00924, CCL5, VNN1, APOC1, LINC00278, CHIT1, MS4A2, FOXQ1, DIPK1C, RNVU1-19, UTY, TGM4, CRTC3-AS1, LINC01107, COLEC10, AQP4, TFF1,
ALDH7A1P1, CLDN2, SLC6A19, ANKRD20A11P, DCSTAMP, COL10A1, CYP2C9, TENM2-AS1, TXLNGY, FOXL1, ATP12A, ACAN, KLRC4, KLHL33, APOE, RBM46, BCORP1, APOC2, CTSW, LOC100507403, TNFSF15, BMS1P22, SALL1, PSG4, COL8A2,
LINC02388, ADGRF5P1, ITGBL1, LOC100421622, GPR15, GPR174, COMP, RPS4Y1, FIGLA, CRISP3, IL7R, SHISA3, FOXS1, CXCL9, GPR25, PLA2G7, HASPIN, RSPO1, SOWAHD, NPTX1, STAP1, CRISPLD1, FOSB, TTTY10, ZFY-AS1,
HTR7, NUGGC, RPL21P5, LINC02384, TREM2, HHIP-AS1, L1TD1, RPL23AP75, CAMK4, DUOX2, DPYS, SLC22A11, RTP5, GS1-204I12.4, LOC105376291, GLI1, FAM225A, LY86, ZNF804A, MEI1, APLNR, LOC283194, LINGO3, CILP2, UROC1,
RGS7BP, RGS1, LINC00524, LRRC19, GYG2P1, NUP93-DT, CECR3, ACTN1-DT, ANO3, PLS3-AS1, TNFSF11, EIF1AY, LINC00243, SLC6A12, CDH8, AMN, ADAM28, C4orf50, KIFC1, TCN1, MOXD1, LINC02910, CXCR4, CYP2C18, LDHC

Down-regulated or lower (250):
ABCA13, ACP7, ACSM6, ACTG1P23, ACTL11P, ADAM7, ADAMTS4, ADRB3, ALDOB, ANGPTL4, ANKRD45, APOA5, APOBEC3A, AQP7P2, ARHGAP40, ARL5C, ARLNC1, ASB11, ATP4A, ATP4B, BPIFC, BRI3BPP1, C10orf71, CACNG1, CACNG2,
CALML5, CASP14, CCL2, CCNA1, CD5L, CEACAM8, CFTR-AS1, CHAC1, CHIA, CHP2, CHRND, CICP27, CLCA1, CLCA2, CLDN6, CNPY1, CPLX4, CSF3, CTAGE1, CXCL1, CXCL2, CXCL8, CXorf58, CYMP, CYP11B1,
DANT2, DDX10P1, DEFB119, DMBT1L1, DPEP3, DUXB, EEF1GP5, EIF4A1P2, EIF4BP2, ENPP7P6, EZHIP, FAM167A-AS1, FAM170A, FCER2, FCN2, FCRL2, FGF21, FXNP2, GABRA2, GALR2, GJD2-DT, GLYAT, GNL2P1, GPC5, GPR166P,
GPS2P1, GRIK4, GRK7, GSTM1, GTF2A1L, GTF3C6P3, H2BC7, HAMP, HAO2, HAO2-IT1, HCAR2, HCG9, HMGCS2, HNRNPA1P6, HOXB13, HOXC-AS1, HOXC12, HPX, HSD3B2, HSD3BP2, HTR3A, IAPP, IL1A, IL5, INS,
KCNF1, KCNV1, KRT18P31, KRT18P34, KRT18P37, KRT18P65, KRT2, LACTBL1, LCN15, LHX5, LIF, LIN28B, LINC00449, LINC00837, LINC00939, LINC01460, LINC01586, LINC01864, LINC02015, LINC02044, LINC02249, LINC02389, LINC02475, LINC02802, LINC02844,
LIPC-AS1, LIPF, LOC100128939, LOC100420899, LOC100421201, LOC100421336, LOC100533852, LOC101927164, LOC101927188, LOC101928371, LOC101928535, LOC101929124, LOC102723996, LOC102724488, LOC102724594, LOC102724908, LOC102725254, LOC107984399, LOC286178, LOC343052, LOC392266, LOC643709, LOC728877, MANCR, MAP3K5-AS1,
MROH2B, MROH5, MT1A, MTND5P2, NAP1L1P3, NGB, NLRP2, NOL8P1, NWD2, OR10G4, OR3D1P, OR51E2, PAX3, PCDH10-DT, PGA3, PGC, PLIN1, POTEI, PPM1K-DT, PPY2P, PTH, PTX3, RIMBP3, RLIMP1, RN7SKP185,
RN7SKP97, RN7SL385P, RNA5SP187, RNASE3, RNF186-AS1, RNGTTP1, RNU1-134P, RNU6-570P, RNU6-88P, ROPN1, ROS1, RPL13P12, RPL17P8, RPL23AP48, RPL23AP67, RPL34P16, RPL34P30, RPL3L, RPS26, RPS27AP1, RPS27AP2, RPS2P1, RPS2P37, RPS4XP13, RSPO4,
SAA4, SAMD11P1, SCG5-AS1, SCGB1C1, SCML2P1, SDR9C7, SELENOV, SEPTIN7P10, SEPTIN7P6, SHD, SHISA8, SIAH3, SIK1, SLC1A6, SLC22A7, SLC47A1P1, SLC4A9, SLC6A2, SLURP1, SNORD96A, SNX10-AS1, SOCS3-DT, SPACA4, SPATA8, SPMIP2,
SPRR2E, SULT2A1, SYT15, TAF1L, TAS2R46, TBC1D3E, TBC1D3F, TCP11, TDRG1, TEKTL1, TEX19, TMEM235, TMEM31, TMIGD1, TNFSF18, TSIX, TUBAL3, TUBB7P, UCP1, ULBP1, UPK1A-AS1, UVRAG-DT, XIST, YBX1P4, ZSWIM2

Set: GTEx Pancreas 20-29 vs 30-39
